peptidyl-proline di-hydroxylation
Saccharomyces cerevisiae S288C, Gene Ontology annotations

The modification of peptidyl-proline to form trans-2,3-cis-3,4-dihydroxy-L-proline.

Identifier: GO:0018188
Parent terms: is a peptidyl-proline hydroxylation
Aspect: biological process
Evidence codes: IDA direct assay

Genes annotated directly (1):
- TPA1 (oxidative DNA demethylase): involved in, IDA PMID:24550462; IDA (has input RPS23A; has input RPS23B) PMID:24550462; IDA PMID:31320474
